PMC8772445-peerj-10-12776-s002.xlsx-mRNA-DS-TB Up-Regulated
Homo sapiens, Enrichr library Rummagene signatures

Study: PMC8772445
Set type: gene sets mined from supplementary tables of open-access papers
Resource: https://rummagene.com/

Labelled up (175):
MRGPRX3, TAS2R33, OR9G4, CEACAM21, OR10P1, KRTAP4-3, KRTAP19-6, BTBD18, CRYBA1, TMEM95, LTF, HPGDS, HP, CD24, OR4F5, OR2A5, GHDC, OR2F1, KRTAP10-6, SPRR2G, ANP32D, KRTAP19-5, OR52A5, TMEM247, TAS2R31,
KRTAP10-11, OLFM4, KRTAP26-1, FIGLA, KRTAP5-2, SIX2, ORM2, ATOH7, KRTAP5-4, KRTAP4-7, OR1D5, KRTAP4-11, OR11L1, OR52D1, LCE1E, TAS2R20, KRTAP10-10, LCN2, LCE3D, TAS2R30, GPR179, SPRR1A, OR1D4, PSG6, OR52N4,
LCE3C, RNASE2, OR51Q1, MS4A3, KRTAP19-1, OR2AT4, ZG16, SPRR2D, KRTAP5-5, NPFFR1, CD177, CAMP, CCL27, DEFB131A, ORM1, SLCO4C1, CEACAM5, PSG8, KRTAP10-12, DEFB1, OR7E24, OR10A4, OR2T35, OR6C75, CEACAM7,
OR10G9, OR4F6, OR4F17, TAS2R36, S100A8, PSG7, PSG1, TAS2R45, MC5R, RNASE3, OR7A10, MMP8, MPZL3, IZUMO1R, UBQLNL, LCE1B, SPRR2A, DEFB129, SPRR2E, PHGR1, OR9G1, OR2F2, KRTAP10-5, OR2L3, KRTAP4-5,
CBY3, OR2T2, KRTAP5-7, OR10H3, OR10G8, TAS2R50, SPRR2F, OR5D18, DEFB131B, KRTAP10-9, OR10V1, PSG3, OR10Q1, OR10Z1, OR4D2, OR52E2, TAS2R42, CLPS, GPR141, PGLYRP1, IL34, TAS2R46, OR2L2, ANKRD22, MUCL3,
OR4D5, OR4X2, LCE3B, HBE1, PSG9, DEFA5, OR4F4, KRTAP10-4, PSG4, SPRR4, OR6B2, HRNR, KRTAP10-8, KRTAP5-10, OR2L8, TAS2R43, TAS2R19, BPI, OR2L5, CEACAM1, SERPINA11, CEACAM6, LCE1C, GJB5, OR2A2,
OR10H4, NPHS2, LCE3A, KCNK18, TAS2R39, KRTAP19-3, OR14J1, KRTAP10-2, KRTAP29-1, LIN7A, OR1D2, PLET1, SPRR2B, OR10G4, KRTAP10-3, KRTAP4-6, KRTAP4-12, OR10G3, MRGPRX2, SPEM2, LCE3E, WFDC13, KRTAP10-1, HPR, OR7A17
